NCR3 (Homo sapiens): relations recorded in curated interaction databases

NCR3 interacts with ADAM17 (BioGRID) [PMID 33961781]; ADAM19 (BioGRID) [PMID 33961781]; ADAM9 (BioGRID) [PMID 33961781]; ADAMTS7 (BioGRID) [PMID 33961781]; APLP2 (BioGRID) [PMID 33961781]; ARSA (BioGRID) [PMID 33961781]; ARSK (BioGRID) [PMID 33961781]; ATP6AP1 (BioGRID) [PMID 33961781]; ATRN (BioGRID) [PMID 33961781]; B3GNT2 (BioGRID) [PMID 33961781]; BAG6 (IntAct/BioGRID) [PMID 18055229, 18852879, 22807449, 24133212, 27754869]; BDNF (BioGRID) [PMID 33961781]; BMP1 (BioGRID) [PMID 33961781]; C1QL1 (BioGRID) [PMID 33961781]; C1QL4 (BioGRID) [PMID 33961781]; CACNA2D2 (BioGRID) [PMID 33961781]; CANX (BioGRID) [PMID 33961781]; CD247 (IntAct/HPRD) [PMID 12731048, 21552268]; CD59 (BioGRID/HPRD) [PMID 14635045]; CELSR2 (BioGRID) [PMID 33961781]; CHID1 (BioGRID) [PMID 33961781]; CHRNA5 (BioGRID) [PMID 33961781]; CHST14 (BioGRID) [PMID 33961781]; CILP2 (BioGRID) [PMID 33961781]; CLPTM1 (BioGRID) [PMID 33961781].
NCR3 interacts with CNTNAP1 (BioGRID) [PMID 33961781]; COL6A1 (BioGRID) [PMID 33961781]; COL6A2 (BioGRID) [PMID 33961781]; CSPG4 (BioGRID) [PMID 33961781]; DGCR2 (BioGRID) [PMID 33961781]; ECE1 (BioGRID) [PMID 33961781]; EDEM2 (BioGRID) [PMID 33961781]; EDEM3 (BioGRID) [PMID 33961781]; EOGT (BioGRID) [PMID 33961781]; EPHB4 (BioGRID) [PMID 33961781]; EXT2 (BioGRID) [PMID 33961781]; EXTL2 (BioGRID) [PMID 33961781]; FAM209A (IntAct/BioGRID) [PMID 32296183]; FCER1G (BioGRID) [PMID 32296183]; FGFR4 (BioGRID) [PMID 33961781]; FOXRED2 (BioGRID) [PMID 33961781]; FRAS1 (BioGRID) [PMID 33961781]; FUT11 (BioGRID) [PMID 33961781]; GALNS (BioGRID) [PMID 33961781]; GALNT10 (BioGRID) [PMID 33961781]; GALNT18 (BioGRID) [PMID 33961781]; GLB1L2 (BioGRID) [PMID 33961781]; GLT8D1 (BioGRID) [PMID 33961781]; GUSB (BioGRID) [PMID 33961781]; HLA-C (BioGRID) [PMID 33961781].
NCR3 interacts with HS6ST2 (BioGRID) [PMID 33961781]; HSPA13 (BioGRID) [PMID 33961781]; HYAL1 (BioGRID) [PMID 33961781]; IDUA (BioGRID) [PMID 33961781]; IL17RA (BioGRID) [PMID 33961781]; ITGA5 (BioGRID) [PMID 33961781]; ITGAV (BioGRID) [PMID 33961781]; KREMEN2 (BioGRID) [PMID 33961781]; LAMA5 (BioGRID) [PMID 33961781]; LAMB2 (BioGRID) [PMID 33961781]; LAMB3 (BioGRID) [PMID 33961781]; LAMC1 (BioGRID) [PMID 33961781]; LDLR (BioGRID) [PMID 33961781]; LGALS3 (IntAct) [PMID 25315772]; LIPA (BioGRID) [PMID 33961781]; LOXL2 (BioGRID) [PMID 33961781]; LRFN3 (BioGRID) [PMID 33961781]; LRIG2 (BioGRID) [PMID 33961781]; LRP5 (BioGRID) [PMID 33961781]; LRP6 (BioGRID) [PMID 33961781]; MAN2A2 (BioGRID) [PMID 33961781]; MAN2B1 (BioGRID) [PMID 33961781]; MAN2B2 (BioGRID) [PMID 33961781]; MANBA (BioGRID) [PMID 33961781]; MBTPS1 (BioGRID) [PMID 33961781].
NCR3 interacts with METRNL (BioGRID) [PMID 33961781]; MIA2 (BioGRID) [PMID 33961781]; MIA3 (BioGRID) [PMID 33961781]; MMP15 (BioGRID) [PMID 33961781]; MSLN (BioGRID) [PMID 33961781]; MST1R (BioGRID) [PMID 33961781]; NAGA (BioGRID) [PMID 33961781]; NAGLU (BioGRID) [PMID 33961781]; NCR3LG1 (IntAct/DIP) [PMID 19528259, 21422170, 21444796, 22807449, 24275655, 27754869]; NLRP2 (BioGRID) [PMID 33961781]; NMU (BioGRID) [PMID 33961781]; OLFM2 (BioGRID) [PMID 33961781]; P3H1 (BioGRID) [PMID 33961781]; P3H3 (BioGRID) [PMID 33961781]; P3H4 (BioGRID) [PMID 33961781]; P4HTM (BioGRID) [PMID 33961781]; PBXIP1 (BioGRID) [PMID 33961781]; PCSK5 (BioGRID) [PMID 33961781]; PCSK6 (BioGRID) [PMID 33961781]; PCSK9 (BioGRID) [PMID 33961781]; PDIA4 (BioGRID) [PMID 33961781]; PLXNA1 (BioGRID) [PMID 33961781]; POGLUT1 (BioGRID) [PMID 33961781]; POTEF (BioGRID) [PMID 33961781]; PRF1 (BioGRID) [PMID 33961781].
NCR3 interacts with PTPRU (BioGRID) [PMID 33961781]; SCARA3 (BioGRID) [PMID 33961781]; SCNN1A (BioGRID) [PMID 33961781]; SCPEP1 (BioGRID) [PMID 33961781]; SELENON (BioGRID) [PMID 33961781]; SEMA4B (BioGRID) [PMID 33961781]; SLAMF6 (IntAct) [PMID 15153464]; SLAMF7 (IntAct) [PMID 15153464]; SLCO1A2 (BioGRID) [PMID 33961781]; SUMF1 (BioGRID) [PMID 33961781]; SUN1 (BioGRID) [PMID 33961781]; SUN2 (BioGRID) [PMID 33961781]; THSD4 (BioGRID) [PMID 33961781]; TIMP1 (BioGRID) [PMID 33961781]; TMEM131 (BioGRID) [PMID 33961781]; TMEM132A (BioGRID) [PMID 33961781]; TOR1B (BioGRID) [PMID 33961781]; TOR3A (BioGRID) [PMID 33961781]; TTC13 (BioGRID) [PMID 33961781]; TTC17 (BioGRID) [PMID 33961781]; TUBB8 (BioGRID) [PMID 33961781]; TXNDC11 (BioGRID) [PMID 33961781]; UXS1 (BioGRID) [PMID 33961781]; VCAN (BioGRID) [PMID 33961781].
NCR3 is in a complex with CD247 (CORUM) [PMID 15821739].